Compound: PHOSMET
Species: Homo sapiens
Database: DGIdb

Targets (5):
- EHMT2 (euchromatic histone lysine methyltransferase 2): DTC
- HPGD (15-hydroxyprostaglandin dehydrogenase): DTC
- MAPT (microtubule associated protein tau): DTC
- PLK1 (polo like kinase 1): DTC
- VDR (vitamin D receptor): DTC
